NCIH2171
Homo sapiens, Harmonizome dataset CCLE Cell Line Gene Mutation Profiles

disease: carcinoma; small cell lung cancer (lung primary) (Cell Line Ontology, CLO_0008060)

Set type: cell line
Association: gene-cell line associations by mutation of gene in cell line
Measurement: gene mutation by hybrid capture sequencing

Genes (70):
ABCC3, ACACA, ADAM17, ADAM22, ADAM28, ADAMTS20, ADGRB3, AKAP12, ALPK2, C1QTNF12, CACNB2, CDC5L, CEP43, CHD1, CHD5, CLTCL1, CNTN6, CSMD3, CTBP2, DACH1, DOCK3, DRD2, DYRK1A, ECM1, EIF4E,
EPHA4, ETV1, FGFR3, FLI1, FLT1, GOLGA5, GPR87, GRIA3, HNF1A, ILK, ITGB6, ITPR2, KLK7, LRRK2, MAML3, MAP3K1, MAP3K14, MTUS2, NCAM1, NPAP1, NPR1, NR1H2, NTRK3, OLFM4, PAX3,
PAXIP1, PCDH15, PPP3CB, PRKDC, PRKG1, PTPRD, RB1, ROR2, SACS, STK31, TAF1L, TGFBR1, TNFAIP3, TNRC6B, TP53, TRIM42, TTN, UNC79, XPO4, ZNF521
